Organism: Caenorhabditis elegans
Source: WormEnrichr library GO Biological Process AutoRIF
Set type: genes linked to the term through PubMed papers that mention both

Genes (50):
age-1, blmp-1, ceh-18, clc-1, cpr-1, daf-11, daf-12, daf-16, daf-2, daf-22, daf-28, daf-4, daf-7, daf-8, daf-9, eri-1, F46C5.9, flp-18, gpa-1, gpa-2, gpa-3, hsf-1, hsp-90, ins-1, lin-40,
lov-1, lys-1, mab-3, maco-1, nath-10, nhr-23, npr-1, npr-3, odr-10, odr-3, osm-3, pdfr-1, ptr-4, qui-1, sams-1, sdf-9, skn-1, sma-5, soc-1, srbc-64, srbc-66, srg-36, srh-100, strm-1, xbp-1

Set: response to pheromone (GO:0019236)
